Organism: Rattus norvegicus
Source: Gene Ontology annotations
Aspect: biological process
Evidence codes: IEA electronic annotation

Genes annotated directly (2):
- Ptk2 (protein tyrosine kinase 2): involved in, IEA
- Ptk2b (protein tyrosine kinase 2 beta): involved in, IEA

GO term: signal complex assembly
The aggregation, arrangement and bonding together of a set of components to form a complex capable of relaying a signal within a cell.
Identifier: GO:0007172
Synonyms: signal complex formation
Parent terms: is a regulation of signal transduction; is a protein-containing complex assembly
